Disease: Ellis-Van Creveld syndrome
Species: Homo sapiens
Database: Orphanet rare diseases and associated genes
Description: A rare chondral and ectodermal dysplasia characterized by short ribs, polydactyly, growth retardation, and ectodermal and heart defects.
Identifier: ORPHA:289
Parent terms: is a Rare syndrome with cardiac malformations; is a Short rib-polydactyly syndrome; is a Ectodermal dysplasia syndrome; is a Syndromic renal or urinary tract malformation; is a Genetic cystic renal disease; is a Renal ciliopathy; is a Retinal ciliopathy

Associated genes (6):
- DYNC2LI1 (dynein cytoplasmic 2 light intermediate chain 1): disease-causing germline mutation(s), PMID:26130459
- EVC (EvC ciliary complex subunit 1): disease-causing germline mutation(s), PMID:23220543 PMID:22791528 PMID:19744229
- PRKACA (protein kinase cAMP-activated catalytic subunit alpha): disease-causing germline mutation(s), PMID:33058759
- PRKACB (protein kinase cAMP-activated catalytic subunit beta): disease-causing germline mutation(s), PMID:33058759
- GLI1 (GLI family zinc finger 1): disease-causing germline mutation(s) (loss of function), PMID:28973407
- EVC2 (EvC ciliary complex subunit 2): disease-causing germline mutation(s), PMID:23220543 PMID:22791528 PMID:12571802
